microRNA set: stress-activated MAPK cascade
Species: Homo sapiens
Database: miEAA, miRPathDB GO Biological process mature

microRNAs (39):
- hsa-miR-15a-5p
- hsa-miR-195-5p
- hsa-miR-378a-3p
- hsa-miR-141-3p
- hsa-miR-4678
- hsa-miR-146b-5p
- hsa-miR-200b-3p
- hsa-miR-196b-3p
- hsa-miR-451a
- hsa-miR-892b
- hsa-miR-133b
- hsa-miR-200a-3p
- hsa-miR-199a-5p
- hsa-miR-138-5p
- hsa-miR-182-5p
- hsa-miR-708-5p
- hsa-miR-429
- hsa-miR-199a-3p
- hsa-miR-196b-5p
- hsa-miR-17-5p
- hsa-miR-205-5p
- hsa-miR-27a-3p
- hsa-miR-18a-5p
- hsa-miR-497-5p
- hsa-miR-181a-5p
- hsa-miR-34a-3p
- hsa-miR-92a-3p
- hsa-miR-15b-5p
- hsa-miR-146a-5p
- hsa-miR-125a-5p
- hsa-miR-29a-3p
- hsa-miR-145-5p
- hsa-miR-487b-3p
- hsa-miR-21-5p
- hsa-let-7c-3p
- hsa-miR-203a-3p
- hsa-miR-493-3p
- hsa-miR-548m
- hsa-miR-200c-3p
